# regulation of membrane depolarization during cardiac muscle cell action potential

Organism: Sus scrofa
Source: Gene Ontology annotations
Aspect: biological process
Evidence codes: IBA biological aspect of ancestor; IEA electronic annotation

Any process that modulates the frequency, rate or extent of membrane depolarization during a cardiac muscle cell action potential.

Genes annotated directly (2):
- CAV3 (caveolin 3): involved in, IEA
- RANGRF (RAN guanine nucleotide release factor): involved in, IBA; IEA

Identifier: GO:1900825
Parent terms: is a regulation of membrane depolarization during action potential
Regulates: regulates membrane depolarization during cardiac muscle cell action potential
Child terms with annotated genes: negative regulation of membrane depolarization during cardiac muscle cell action potential (1); positive regulation of membrane depolarization during cardiac muscle cell action potential (1)
